# cyclic purine nucleotide metabolic process (GO:0052652)

Organism: Caenorhabditis elegans
Source: WormEnrichr library GO Biological Process AutoRIF Predicted zscore
Set type: genes predicted for the term from their co-expression with genes already linked to it

Genes (200):
kcnl-1, tpa-1, unc-7, F32B5.7, mpz-1, srsy-2, sad-1, arcp-1, tmem-132, sol-1, twk-43, clip-1, snt-4, F10E7.9, R13H7.2, F57C7.4, olrn-1, unc-18, dop-2, kin-29, F54E4.3, cdka-1, inx-1, arrd-6, nhr-1,
glr-5, avr-14, unc-43, prhg-1, npr-16, pdfr-1, shl-1, dmsr-8, apt-9, kcc-2, gpcp-1, npr-3, F20D6.8, kcnl-2, nlp-14, acy-2, trp-2, nca-2, sue-1, dop-1, ZK265.7, arrd-17, gar-1, flp-9, dgk-5,
trk-1, eat-4, kvs-3, dop-3, C34B4.3, F28E10.1, egl-2, gar-2, K05F1.6, unc-2, glr-1, atln-2, lron-5, ssr-2, H10E21.5, rab-3, cab-1, exp-2, nep-26, ptl-1, F21D12.3, pghm-1, dgk-3, pde-1, rimb-1,
amt-3, ncx-4, Y54G2A.26, ubc-17, shw-1, unc-80, egl-21, tbc-8, glb-24, snn-1, frm-3, pde-4, npr-2, cah-6, seb-3, glb-25, jph-1, unc-77, unc-9, T13H5.1, scd-2, kcnl-3, C03H5.6, npr-18, cha-1,
plc-1, jip-1, nlp-8, lgc-58, tom-1, glc-3, rpy-1, nep-11, lge-1, H01G02.3, nssp-70, mfsd-6, dmsr-1, gbb-2, ZC581.9, rga-6, frpr-9, lev-10, lgc-56, W05H12.1, T28D6.5, T12A7.2, K02F2.5, tag-180, F19C6.3,
frm-8, bug-1, unc-79, unc-36, F54G2.1, cah-2, tbc-16, acy-1, ilcr-1, lgc-39, syd-1, pdf-1, flp-1, unc-104, marc-5, tyra-3, mgl-3, aex-3, cest-19, dgk-1, madd-4, nep-21, gpr-158, qui-1, ckk-1,
cal-4, dop-5, tmc-1, cmk-1, tax-6, slo-1, unc-1, abts-3, unc-14, snt-1, C26D10.6, VM106R.1, nrx-1, cpna-5, rhgf-1, sipa-1, pitp-1, rgs-6, shk-1, twk-17, Y73F8A.5, clh-2, ckr-2, sbt-1, gbb-1,
camt-1, unc-58, DH11.5, mec-1, egl-8, jnk-1, unc-41, unc-10, slo-2, gpa-7, ccb-1, pll-1, unc-25, kin-1, cho-1, aat-5, lim-9, daf-37, rbf-1, unc-73, nrsn-1, che-12, unc-103, unc-13, ida-1
